AFD (part 2 of 2)
Caenorhabditis elegans, WormBase anatomy annotations

Neuron class of two ciliated neurons that are part of the amphid sensillum; the endings of AFD have numerous villi, which poke into the amphid sheath cells.

Identifier: WBbt:0005662
Parent terms: is a amphid neuron; is a thermosensory neuron; is a carbon dioxide sensory neuron
Child terms with annotated genes: AFDR (369); AFDL (485)

Genes expressed here: enriched, WBPaper00050344; WBPaper00061651; WBPaper00065158, continued:
- nhr-100 (Nuclear hormone receptor family member nhr-100)
- nhr-230 (Nuclear Hormone Receptor family)
- nhr-258 (Nuclear Hormone Receptor family)
- nlp-91 (Neuropeptide-Like Protein)
- nssp-44 (Neuropeptide-Like Protein)
- ntc-1 (Nematocin)
- oig-8 (Ig-like domain-containing protein)
- pyt-1 (Transmembrane domain-containing protein)
- R08A2.7 (Peptidase_M16_M domain-containing protein)
- R13H7.2 (G-protein coupled receptors family 1 profile domain-containing protein)
- rbf-1 (Rabphilin-1)
- rfip-1 (FIP-RBD domain-containing protein)
- srtx-1 (G-protein coupled receptors family 1 profile domain-containing protein)
- ssr-2 (Sperm-Specific family, class R)
- T03G11.10 (DUF19 domain-containing protein)
- T05C1.2 (Protease III)
- T06E4.7 (G protein-coupled receptor)
- T22F7.4 (DUF19 domain-containing protein)
- txt-12 (transcellular chaperone signaling (x)cross tissue)
- W05E10.2 (uncharacterized protein)
- Y38E10A.8 (Protein kinase domain-containing protein)
- ZC443.4 (DUF659 domain-containing protein)
- ZK909.6 (Secreted phosphoprotein 24)

Genes expressed here: enriched, WBPaper00050344; WBPaper00061340 (17):
- ctf-8 (Ctf8)
- his-32 (Histone H3)
- hlh-14 (Helix-loop-helix protein 14)
- cdk-1 (Cyclin-dependent kinase 1)
- his-3 (Histone H2A)
- C36B1.14 (Cysteine-rich PDZ-binding protein)
- sgo-1 (Shugoshin)
- smo-1 (Small ubiquitin-related modifier)
- mcm-4 (DNA replication licensing factor mcm-4)
- rbm-3.1 (RRM domain-containing protein)
- cdk-2 (Cyclin-dependent kinase 2;cyclin-dependent kinase)
- Y69A2AR.28 (PEST proteolytic signal-containing nuclear protein)
- rbm-3.2 (RRM domain-containing protein)
- kbp-2 (Mediator of RNA polymerase II transcription subunit 21)
- bra-1 (MYND-type domain-containing protein)
- Y75B8A.18 (Clathrin light chain)
- col-111 (Collagen triple helix repeat protein;Nematode cuticle collagen N-terminal domain-containing protein)

Genes expressed here: enriched, WBPaper00050344; WBPaper00061818 (11):
dpyd-1 ifa-1 rps-11 sip-1 ifb-1 rpl-34 pfk-1.1 rplp-2.1 rpl-28 rpl-32 rpl-39

Genes expressed here: enriched, WBPaper00061340 (267):
acs-2, air-2, arrd-1, aspm-1, atg-10, atz-1, B0281.5, bmk-1, bub-1, C03C10.5, C03D6.9, C06E1.1, C08F1.10, C08F1.6, C08F8.15, C09G4.4, C24H12.1, C33E10.1, C39B5.2, C40A11.4, C41D11.9, C43D7.8, C50F4.6, C52A10.3, capg-2,
cav-1, cdl-1, cdt-1, ced-11, ced-8, ceh-37, ceh-43, ces-1, chk-1, cht-1, citk-2, cks-1, clc-24, clec-12, clec-196, clec-266, cnt-2, cpf-1, crn-1, ctf-18, ctf-4, cutl-20, cya-1, cyb-1, cyb-3,
cyd-1, cye-1, dgn-1, div-1, dmd-5, dsl-1, dsl-2, duxl-1, erh-2, F10C1.9, F14B6.3, F15A4.2, F22E5.20, F26F4.8, F29G9.1, F33H2.3, F34D6.1, F36H5.13, F39F10.4, F45C12.17, F45D11.5, F48E3.6, F49B2.9, F55C9.14, F57G9.3,
F58D2.3, fbxa-103, fbxb-1, fbxb-10, fbxb-100, fbxb-102, fbxb-104, fbxb-107, fbxb-108, fbxb-11, fbxb-15, fbxb-18, fbxb-19, fbxb-25, fbxb-26, fbxb-35, fbxb-36, fbxb-37, fbxb-40, fbxb-41, fbxb-45, fbxb-51, fbxb-52, fbxb-54, fbxb-60,
fbxb-62, fbxb-65, fbxb-66, fbxb-67, fbxb-7, fbxb-70, fbxb-71, fbxb-72, fbxb-75, fbxb-78, fbxb-8, fbxb-88, fbxc-14, fbxc-18, fbxc-20, fbxc-25, fbxc-29, fbxc-36, fbxl-2, fbxl-5, fzy-1, gem-4, gfi-3, gmap-1, gmn-1,
hasp-1, hcp-2, hcp-4, hcp-6, her-1, hil-2, hil-3, his-24, hlh-16, hmg-1.1, hsp-16.41, ify-1, ins-2, inx-2, isw-1, jmjd-3.2, K02B12.2, K03H1.7, K07A1.15, K12H6.6, kle-2, knl-2, lbp-1, lelo-3, lelo-4,
lig-1, lin-32, lin-35, lin-53, lron-11, M01D1.12, M03B6.4, M163.8, mcm-2, mcm-3, mcm-5, mcm-6, mcm-7, mdf-2, mel-28, mis-12, mix-1, mom-5, ndc-80, ngn-1, nhr-67, nop-1, olrn-1, orc-1, orc-3,
pcn-1, pif-1, pola-1, pold-2, pri-2, pup-2, R04A9.7, rba-1, rfc-3, rfc-4, rga-4, rgs-11, rif-1.1, rnr-1, rnr-2, rnst-2, rol-8, rpa-1, rpa-2, rsa-2, sas-5, sas-7, sdz-14, sdz-28, sdz-4,
sdz-5, set-1, skpt-1, skr-21, smc-4, spdl-1, sptf-1, srt-28, srt-41, srt-42, srx-50, sto-1, sws-1, T02G6.5, T03F1.6, T04D1.2, T05D4.2, T19C3.5, T19H12.2, T24B8.3, T24C4.2, T25E12.6, T27A1.2, T27F6.1, T27F6.10,
T28C6.10, tim-1, tir-1, toe-2, tofu-6, top-2, tost-1, trr-1, trt-1, tyms-1, unc-39, unc-61, unc-84, vrk-1, W04A8.1, W04A8.3, W08F4.13, Y106G6H.16, Y116F11A.1, Y17G9B.11, Y17G9B.2, Y23H5A.2, Y27F2A.8, Y37E3.30, Y41D4A.3,
Y45G5AM.5, Y45G5AM.7, Y46G5A.8, Y47D3A.1, Y47G6A.31, Y71F9AL.6, Y71F9AL.7, Y82E9BR.1, Y82E9BR.17, Y94H6A.3, zeel-1, zen-4, zip-7, zip-8, ZK930.6, ztf-11, zyg-9

Genes expressed here: enriched, WBPaper00061340; WBPaper00065158 (11):
- kvs-2 (BTB domain-containing protein)
- cec-8 (Chromo domain-containing protein)
- K04G2.10 (uncharacterized protein)
- chaf-1 (Chromatin assembly factor 1 subunit A dimerization domain-containing protein)
- C12D5.4 (Activin_recp domain-containing protein)
- F53H1.4 (PHD-type domain-containing protein)
- Y51H7C.15 (pseudo)
- pcmd-1 (PeriCentriolar MatriX Deficient)
- F33E2.5 (YqaJ domain-containing protein)
- K01A6.5 (uncharacterized protein)
- F21D9.11 (F-box associated domain-containing protein)

Genes expressed here: enriched, WBPaper00061651 (39):
hsp-25, camt-1, par-5, nhr-6, odr-2, F21A3.11, F59D6.1, F45D3.3, F59B10.4, F46F2.3, ggtb-1, ZK54.3, rmd-2, K11H12.9, fipr-4, ZC434.3, tph-1, F46A8.13, arrd-10, pef-1, hrpa-1, tfbm-1, cct-5, str-182, lmd-3,
egli-1, str-244, cas-1, C34B2.9, gfi-2, pkc-2, F09F9.1, wbp-2, srlf-1, F36D4.5, zmp-3, F25B5.3, ampd-1, fipr-7

Genes expressed here: enriched, WBPaper00061651; WBPaper00065158 (19):
mps-1, Y17D7B.10, F46B6.9, F58H1.2, H14N18.4, Y41C4A.17, T11B7.2, B0361.4, nssp-29, hsp-16.21, ztf-30, C40H5.2, gpc-1, B0294.1, Y113G7A.22, gcy-29, pde-1, nhr-52, K09A9.6

Genes expressed here: enriched, WBPaper00061818 (122):
- aagr-2 (P-type domain-containing protein)
- aco-1 (Cytoplasmic aconitate hydratase)
- act-5 (Actin)
- adh-1 (Alcohol dehydrogenase 1)
- adh-5 (Alcohol dehydrogenase class-3)
- adss-1 (Adenylosuccinate synthetase)
- asp-2 (Peptidase A1 domain-containing protein)
- asp-3 (Aspartic protease 3)
- asp-6 (Aspartic protease 6)
- C13E3.1 (Separase)
- C15H9.9 (Protein sleepless)
- C16A3.5 (NADH dehydrogenase)
- C23H5.8 (BURP domain-containing protein;Reelin domain-containing protein;uncharacterized protein)
- calu-1 (EF-hand domain-containing protein;Reticulocalbin-3)
- clec-63 (C-type LECtin)
- clik-2 (Calponin-like protein clik-2)
- cpl-1 (Cathepsin L-like)
- cpn-3 (Calponin-homology (CH) domain-containing protein)
- cpr-6 (Cathepsin B-like cysteine proteinase 6)
- crt-1 (Calreticulin)
- cth-2 (Putative cystathionine gamma-lyase 2)
- ctsa-1.1 (Serine carboxypeptidase ctsa-1.1)
- ctsa-1.2 (Serine carboxypeptidase ctsa-1.2)
- ctsa-2 (Carboxypeptidase)
- D1054.10 (DUF1525 domain-containing protein)
- D1086.10 (DUF281 domain-containing protein;Salivary glue protein Sgs-3-like)
- dim-1 (Disorganized muscle protein 1)
- dpt-1 (Dipeptidyl peptidase 3)
- dpy-18 (Prolyl 4-hydroxylase subunit alpha-1)
- E01G4.6 (CPG4 domain-containing protein)
- emb-9 (Collagen alpha-1(IV) chain)
- enpl-1 (Endoplasmin homolog)
- epi-1 (Laminin-like protein epi-1)
- eppl-1 (Ethanolamine-phosphate phospho-lyase homolog 1)
- F09B12.3 (Putative phospholipase B-like 2)
- F28H7.2 (DeHydrogenases, Short chain)
- F32A5.8 (DeHydrogenases, Short chain)
- F54D1.6 (uncharacterized protein)
- fbp-1 (Fructose-1,6-bisphosphatase isozyme 2)
- fln-1 (Calponin-homology (CH) domain-containing protein;FiLamiN (actin binding protein) homolog)
- gck-4 (Protein kinase domain-containing protein)
- gly-8 (putative N-acetylgalactosaminyltransferase 8)
- gsr-1 (Glutathione reductase, mitochondrial)
- hcp-1 (HoloCentric chromosome binding Protein)
- him-4 (EGF-like domain-containing protein;Ig-like domain-containing protein)
- hrg-11.2 (C-type LECtin)
- hrg-11.3 (C-type LECtin)
- hrg-7 (Aspartic protease 10)
- hsp-3 (Heat shock 70 kDa protein C)
- iars-1 (Isoleucine--tRNA ligase, cytoplasmic)
- icl-1 (Malate synthase)
- idha-1 (putative isocitrate dehydrogenase)
- irg-7 (Protein irg-7)
- K12H4.7 (Putative serine protease K12H4.7)
- kat-1 (Acetyl-CoA acetyltransferase homolog, mitochondrial)
- kdp-1 (KASH (Klarsicht/ANC-1/Syne Homology) Domain Protein)
- klo-1 (Glycoside hydrolase family 1 protein)
- kola-2 (EGF-like domain-containing protein)
- kola-4 (VWFA domain-containing protein)
- kola-5 (EGF-like domain-containing protein)
- lam-1 (Laminin subunit beta-1)
- lam-2 (Laminin-like protein lam-2)
- let-2 (Collagen alpha-2(IV) chain)
- let-92 (Serine/threonine-protein phosphatase 2A catalytic subunit)
- lev-11 (Levamisole resistant protein 11;Tropomyosin;Tropomyosin isoforms a/b/d/f;Tropomyosin isoforms c/e)
- mai-2 (ATPase inhibitor mai-2, mitochondrial)
- math-33 (Ubiquitin carboxyl-terminal hydrolase 7)
- mig-6 (Papilin)
- mlc-2 (Myosin regulatory light chain 2)
- mlc-3 (EF-hand domain-containing protein;Myosin, essential light chain)
- mua-6 (Intermediate filament protein ifa-2)
- mup-2 (Troponin T)
- mup-4 (Transmembrane matrix receptor MUP-4)
- ndua-7 (NADH dehydrogenase)
- nep-17 (Peptidase_M13_N domain-containing protein)
- nep-22 (Neprilysin)
- nkb-3 (Sodium/potassium-transporting ATPase subunit beta;putative sodium/potassium-transporting ATPase subunit beta-3)
- nspg-10 (uncharacterized protein)
- nspg-13 (DUF19 domain-containing protein)
- nuo-2 (NADH dehydrogenase)
- pam-1 (Puromycin-sensitive aminopeptidase)
- pbs-3 (Proteasome subunit beta type-3)
- pdi-1 (Protein disulfide-isomerase 1)
- perm-2 (uncharacterized protein)
- phb-2 (Mitochondrial prohibitin complex protein 2)
- pnp-1 (Purine nucleoside phosphorylase)
- R10H10.3 (CUB domain-containing protein)
- R193.2 (VWFA domain-containing protein)
- rpl-15 (Large ribosomal subunit protein eL15)
- rpl-21 (Large ribosomal subunit protein eL21)
- rpl-27A (Large ribosomal subunit protein uL15)
- rpl-3 (Large ribosomal subunit protein uL3)
- rpl-8 (Large ribosomal subunit protein uL2)
- rpn-2 (26S proteasome non-ATPase regulatory subunit 1)
- rps-21 (Small ribosomal subunit protein eS21)
- rps-24 (Small ribosomal subunit protein eS24)
- rps-27A (Ubiquitin-like protein 1)
- sams-3 (putative S-adenosylmethionine synthase 3)
- semo-1 (Methanethiol oxidase)
- sucg-1 (Succinate--CoA ligase)
- sur-5 (Acetoacetyl-CoA synthetase)
- T09B4.8 (Alanine--glyoxylate aminotransferase 2, mitochondrial)
- T19B10.2 (DUF19 domain-containing protein)
- T21H3.1 (Fungal lipase-type domain-containing protein)
- T23E7.2 (Aggrecan core protein;Fibronectin type-III domain-containing protein;Glycosyltransferase;Rab-GAP TBC domain-containing protein;uncharacterized protein)
- tag-273 (LIM zinc-binding domain-containing protein)
- tba-4 (Tubulin alpha chain)
- tmed-4 (GOLD domain-containing protein)
- tnt-2 (Troponin T)
- tth-1 (Thymosin beta)
- uggt-1 (UDP-Glucose Glycoprotein glucosylTransferase)
- ugt-62 (UDP-glucuronosyltransferase)
- ule-5 (Uterine Lumin Expressed/locailized)
- unc-15 (Paramyosin)
- unc-52 (Basement membrane proteoglycan;Basement membrane-specific heparan sulfate proteoglycan core protein;Ig-like domain-containing protein)
- vha-19 (V-type proton ATPase subunit S1)
- W10C8.5 (arginine kinase)
- xdh-1 (xanthine dehydrogenase)
- Y16B4A.2 (Carboxypeptidase)
- Y37D8A.4 (SH2 domain-containing protein)
- Y43F8C.13 (Nucleoside hydrolase)
- ZC434.8 (putative arginine kinase ZC434.8)

Genes expressed here: enriched, WBPaper00061818; WBPaper00065158 (9):
unc-89, tag-278, myo-3, myo-2, myo-1, Y48G8AR.2, ketn-1, eif-2alpha, myo-5

Genes expressed here: enriched, WBPaper00065158 (933):
str-3, grl-31, F42C5.3, B0281.1, nmy-2, M04F3.2, fbxa-140, top-1, sra-25, F13B12.13, F59E12.15, egl-19, Y105E8B.15, F30H5.4, F55A4.3, grk-1, R04E5.7, str-112, anr-17, F02A9.7, C16C10.13, madd-3, linc-4, linc-143, dct-15,
srh-74, C15F1.8, linc-147, trp-2, sql-1, Y50D4A.1, F18A11.5, twk-44, sgca-1, nhr-272, ZC334.13, W06A11.4, F16B4.5, Y92H12BL.5, M04B2.7, F26F12.2, flp-25, B0294.3, grk-2, F26E4.14, C01F6.14, gap-3, ZC302.3, set-26, BE10.4,
irld-50, svh-5, srt-73, lin-14, F56F3.7, pes-7, K09F6.15, C16C4.18, glb-12, magu-3, ifta-2, F55F10.1, C09G1.2, B0412.6, nhr-63, Y17G7B.24, R04E5.9, cpx-2, F58E1.13, wdr-60, cpna-2, bre-2, sqv-6, unc-103, ins-15,
Y66H1A.8, eri-3, F23D12.1, B0496.17, ZK20.9, ncs-6, sru-7, ndfl-4, 21ur-9982, nlp-90, col-53, F56F11.1, set-11, T03G11.9, Y57G11C.22, ceh-89, T22B7.4, mig-39, Y73F8A.5, sra-20, F10D7.4, Y53G8AR.9, 21ur-8107, chil-14, taf-3,
C17G1.13, C06C3.7, W03G1.8, C25F6.23, pqn-15, nonu-1, K09F6.9, cca-1, C08F1.8, Y69A2AR.12, jip-1, linc-50, C50F2.2, C14A11.5, F13C5.2, F16H9.6, Y50E8A.6, fbxa-199, T05D4.5, F36H2.6, C33G8.2, Y116A8C.48, arl-13, T08E11.8, trmt-10C.2,
mdt-10, lgc-55, F28F8.9, irld-60, par-4, Y119C1B.10, metl-2, dyf-17, uba-2, H05C05.1, ZC190.6, F26A3.7, swp-1, srlf-14, ZK930.2, Y76B12C.11, efl-2, hum-2, F32D8.11, C25F6.26, nssp-22, T21F2.2, Y57G11C.20, Y59E1B.1, ift-20,
Y49F6B.12, H06I04.5, K11C4.14, dpy-22, lgc-20, nep-11, T15D6.5, hrpl-1, Y110A7A.7, smrd-1, F53G2.1, Y71H2AM.25, E02H9.4, 2L52.1, F28E10.1, F44E5.16, C18E3.3, F07F6.2, C27H6.5, mks-5, com-1, C44B11.1, ins-27, R106.6, Y51H4A.940,
C17H12.2, Y66D12A.21, F18A1.1, Y56A3A.28, 21ur-10115, F37D6.3, sox-2, Y24D9A.9, C04F6.7, pde-3, let-765, Y23H5A.8, ears-2, xbx-4, F46B6.13, ttn-1, M01B2.8, uaf-2, che-13, Y110A2AL.18, srz-99, B0250.14, C30E1.8, tmem-218, mttu-1,
F59C12.4, F11G11.13, R155.3, C16B8.8, unc-63, M02E1.3, M01B2.10, acr-7, Y105E8A.28, rpms-1, F46F5.1, B0205.12, Y22D7AL.11, DH11.5, F10E9.1, ceh-24, C16A11.5, Y61A9LA.3, T05H4.15, srg-48, C04E7.3, W01B6.5, Y32B12B.2, anr-58, cir-1,
T02D1.9, T27A8.6, ZK662.5, F55H2.5, F44F1.4, C35D10.12, pks-1, linc-56, arl-6, msi-1, scbp-2, Y34F4.3, C05C9.3, paml-2, M106.6, del-1, C10G8.8, unc-13, C06C3.9, fbxb-118, golg-4, zig-3, srxa-1, F15D3.9, nssp-87,
efsc-1, F02C12.3, clec-260, C50C3.19, T15H9.5, F45E1.5, Y43F8B.14, jbts-14, F11A5.18, atp-6, nhr-184, F18C12.4, unc-24, str-116, M01G5.1, F39E9.21, Y68A4A.10, Y39G8C.2, mir-58.1, F33C8.2, fbxb-93, C15C6.3, linc-101, gpch-1, C51F7.4,
Y67D8B.2, F59A6.2, gcy-20, thoc-7, T24H7.6, pqn-27, Y76B12C.4, H09F14.1, nhr-39, E01G4.8, parn-1, Y47A7.2, 21ur-13288, npr-35, npr-30, R07E5.6, iglr-1, C08H9.16, che-12, K09F6.13, F58D5.2, C27A2.7, snf-7, F44D12.19, F36H12.5,
F54C9.7, Y54G11A.14, nhr-171, K10C2.6, madf-3, T23B3.5, Y39E4B.10, acy-1, mif-4, C02B10.3, T05H10.8, R151.11, Y59H11AR.8, K12D12.6, C37C3.1, ND2, mpz-1, Y39G10AR.11, C06A1.8, T27E9.6, T20D4.3, F26A1.4, Y49A10A.2, Y18D10A.22, Y56A3A.33,
hmg-6, ND6, math-44, W04C9.5, C33D3.5, ccpp-1, hrde-4, T19C3.11, ZK616.61, W02G9.7, R06A10.5, T05C12.8, eat-4, K09B3.1, M01H9.10, W10D9.3, Y38F2AR.14, F56G4.7, tra-1, srz-4, R08A2.1, T06C12.14, nssp-60, asp-7, F54D10.4,
anr-44, nhr-198, Y71F9B.24, fbxa-69, unc-70, hum-5, R09A8.9, R08A2.2, Y9C12A.1, F32D1.8, grp-1, C49F5.11, F15D4.6, hmg-4, Y48A6C.6, clec-251, M02E1.1, F12F3.5, egl-2, B0207.5, Y43B11AR.7, lgc-30, pinn-1, blos-4, C27F2.13,
Y56A3A.41, C33A12.4, Y54G2A.73, Y47D7A.9, F40H3.6, F20G4.2, Y54G2A.36, F08G2.11, R102.1, linc-64, col-182, F35E12.9, cnc-10, smk-1, Y106G6G.2, zhit-2, cip-2A, C35D10.8, K07F5.21, F16G10.5, T22C1.5, ZK354.3, T28F12.1, semi-1, glb-21,
Y73C8C.3, sphr-1, F56D1.10, tax-4, phkg-1, B0303.16, linc-30, hum-8, C18B10.6, swsn-1, F48E8.2, T05A7.3, tax-2, prpf-4, psf-1, Y39B6A.9, Y67A10A.3, linc-6, sut-2, Y40B1B.7, C38C5.1, nssp-48, F37H8.2, F17C11.15, kvs-1,
grd-2, Y39B6A.1, B0207.10, cdkl-1, ccep-290, arrd-26, C05D11.13, pct-1, F54D8.6, mog-3, Y37E11B.1, pde-5, B0524.6, B0416.10, mir-8196.2, C31H5.5, dnj-24, Y43C5B.3, magu-1, F28D1.6, iglr-3, C10A4.1, B0496.15, nhr-189, maco-1,
his-1, lido-18, F16C3.3, T04A8.13, fbxc-43, F47G4.5, cri-1, srj-11, ppm-1.G, wac-1.1, T23E1.1, rab-19, txdc-12.2, myo-6, nphp-2, slo-2, JC8.4, R11A5.6, C12D8.21, T11G6.11, pqn-29, linc-15, che-2, amt-2, C35E7.6,
linc-58, eat-16, Y71A12B.10, M04C3.1, K05F1.1, srh-98, Y62H9A.13, fbxa-192, hic-1, sfa-1, ceh-14, C43E11.5, idpa-3, Y38F1A.4, Y49E10.30, acr-12, T15B7.8, 21ur-10094, ins-39, unc-104, nhr-140, F43G6.14, qua-1, zgpa-1, Y57G11C.1130,
nfyb-1, ND5, Y69H2.17, ssl-1, add-1, trp-4, R06B10.2, C42D4.18, klf-2, C35E7.9, T25D1.1, unc-31, H28G03.3, nmy-3, K02F2.11, W03G1.5, F07G6.2, C03B1.6, C18D11.10, grsp-1, daf-2, C03B8.5, Y65B4A.9, K07F5.8, Y13C8A.1,
kri-1, Y39G10AR.32, npr-39, nssp-37, enri-1, frpr-15, pll-1, C33B4.2, F59A7.14, K06A5.3, mdt-21, tmd-2, dgk-3, set-9, ccdc-149, gopc-1, F48A9.2, ins-23, jph-1, nssp-23, srv-34, svop-1, mks-3, nekl-1, T23G11.11,
smrn-1, dmsr-3, ZK418.10, W08D2.12, K08E7.6, arp-6, F10G8.1, 21ur-2836, T13F3.8, Y25C1A.8, F15G9.5, nmy-1, fli-1, 21ur-9860, F14D2.19, F59H6.14, W06F12.3, nab-1, nhr-186, F48C1.8, ZK287.4, F20B6.9, Y51A2D.37, K09H9.1, F53H4.6,
osm-5, wago-5, gadr-4, dhs-24, M60.7, cebp-1, mam-1, nssp-19, ZC53.4, C14A11.6, nhr-188, tig-3, T25G3.1, let-504, dmd-8, D1037.1, mlst-8, rbmx-2, C25H3.16, Y71G10AR.4, ZC443.2, C05G5.7, fcp-1, F47B7.6, F02H6.2,
F16G10.8, ddx-46, pkc-1, K02D3.1, fbxc-15, F39E9.6, F31F4.1, W03D8.2, M02B7.7, M02D8.3, sma-1, pqn-41, T05G5.1, srsx-5, F35C11.3, B0001.10, F13H8.8, rbpl-1, T09F3.4, Y116A8C.25, Y67D8B.5, athp-3, ctr-9, T26E3.10, F40D4.12,
scyl-1, che-6, K09F6.14, sup-37, F41C3.7, F45E12.6, M117.4, frpr-10, Y17G7B.22, icpp-55, B0205.14, spe-26, nhr-85, apd-3, ZC404.1, T02H6.7, ptb-1, oig-1, R13H8.3, C36B7.1, T28C6.7, F46F2.4, ocr-1, chtb-2, C16H3.3,
H10D18.1, scpr-1, C35B1.2, W06H8.6, F22D6.9, glr-3, kap-1, ins-29, rpi-2, 21ur-328, unc-94, cil-7, tba-5, cng-3, spat-2, che-11, Y32H12A.8, gpa-18, T08D2.5, srx-120, C36C9.5, pro-3, C09B9.7, T23G7.3, C33F10.18,
pqn-10, F14D2.14, daf-12, cox-17, cct-3, rsr-1, cmtr-1, npr-45, K09F5.1, W02A2.9, T13A10.1, C26C6.8, nhr-277, mks-1, F23A7.4, npr-23, klp-11, F20C5.7, Y54E10BL.3, K09C6.2, rimb-1, Y65B4BL.10, flp-4, ift-74, dgk-1,
C15C7.4, C17F3.3, C07B5.8, F32D1.3, math-27, F58H7.5, C56E10.3, vab-10, Y71G12B.5, E01B7.2, B0457.4, kvs-3, Y48G1BM.6, T14E8.2, ZK250.2, linc-27, F20D6.1, VB0395L.1, met-1, F36H12.3, sra-39, R53.8, K07A12.1, mec-9, Y116A8C.9,
C11D2.3, gcy-9, nish-1, F25E5.16, rpi-1, dop-3, rncs-1, nhr-79, gcl-1, cha-1, F40H6.2, C44B7.20, F57H12.5, M05D6.1, str-174, R05D3.12, nssp-68, linc-120, B0286.1, Y46H3C.5, lin-38, D1025.10, C02F4.11, daf-10, che-3,
ehs-1, phf-34, syf-2, str-20, anr-8, M03D4.78, Y37E3.22, slmp-1, rbm-25, osm-3, K11H12.12, apb-3, W02D7.9, Y39A1A.27, ilcr-1, CD4.17, W01H2.8, csk-1, C32A9.1, snt-3, ndx-1, ift-139, K12H6.12, nhr-96, iffb-1,
sri-18, nas-13, gasr-8, F26D2.13, Y41D4A.7, 21ur-5896, F59E12.9, Y49G5B.1, rfc-1, F48A9.6, F16B3.3, coh-1, glb-29, nhr-51, F49E12.8, atln-2, bbs-5, rsr-2, tppp-1, 21ur-8249, linc-10, best-19, D1014.4, F54C9.9, C04G6.6,
pole-4, spe-36, cbp-1, Y32B12C.3, Y9D1A.1, Y7A5A.3, T04C12.9, sls-2.15, Y75B8A.32, ZK637.15, glr-6, C28C12.1, odr-1, nhr-283, R10F2.4, K08A2.10, ech-5, tmem-145, egas-2, linc-2, dnj-15, dyf-2, rig-6, moc-5, zfp-3,
fbxa-222, dyf-11, 21ur-15510, linc-44, C26C6.10, hecw-1, eat-2, ND3, B0041.11, Y105E8A.1, K05G3.2, E03G2.1, linc-89, nphp-4, C03C10.7, xnp-1, Y113G7B.12, sdc-2, kcnl-1, C04G6.15, F20C5.5, F59A3.7, Y87G2A.25, R12E2.17, C46H11.2,
daf-11, nhr-214, ZK354.7, glb-5, gar-1, F43G9.21, lfi-1, luc-7L3, ckk-1, bbs-9, R02D5.4, ccb-1, F47G9.4, 21ur-12830, T20B3.14, xpd-1, Y38H6C.4, Y37F4.1, Y46H3C.7, kin-18, tsp-6, nhr-199, Y108G3AL.10, F40D4.16, C36B7.2,
T10B5.4, D1022.9, tyra-3, C35E7.5, Y69A2AR.25, F53B1.3, nhr-275, D1054.17, unc-68, F37H8.6, H37A05.4, mir-8187, T28F4.3, ZK742.6, Y54G2A.72, F16D3.8, T11F9.10, odr-3, T24A11.5, ZK637.4, C44H4.8, rdl-1, T07F10.5, F53G12.4, C16C10.9,
W08F4.10, Y113G7C.1, mib-1, nhr-53, nssp-55, nssp-54, sptf-3, wshc-4, dyf-19, klp-13, pph-7, Y34D9A.7, poml-1, itsn-1, kin-35, Y18D10A.2, W03C9.5, Y82E9BR.22, Y37H2A.7, tmem-17, F22F7.8, idpa-1, osm-1, F44E5.3, twk-28,
oac-19, Y37E3.25, fbxb-69, C47G2.8, Y54G2A.26, anr-35, R13H4.6, gpa-7

Further genes annotated to more specific terms (168):
aat-6, alr-1, aqp-12, ari-2, arl-3, arr-1, avr-15, bath-37, bbs-1, bbs-4, bbs-8, C12D8.2, C17B7.9, C17E4.19, C38H2.3, C39D10.11, C50B8.4, cank-26, capa-1, cat-1, ceh-100, ceh-21, ceh-30, ceh-38, ceh-39,
ceh-44, ceh-74, ceh-79, ceh-82, cnb-1, col-109, crtc-1, cut-4, cutl-26, cyp-13B2, daf-7, dbl-1, ddn-1, dhc-4, dmd-6, dpy-14, dsc-1, dyf-1, dyf-3, emb-27, ensa-1, F08G2.8, F10G2.11, F13E9.11, F22B8.7,
F26D2.14, F26D2.15, F32H5.1, F38A5.22, F38E11.6, F40F8.1, F46A8.11, F48E3.9, F48E8.8, F52H2.3, F54E4.2, F56D2.8, F59A7.2, fbxb-114, gcy-21, gcy-37, glb-16, grl-5, H10D12.2, H10D18.6, hda-4, hsp-16.2, hsp-90, K02A2.5, K05B2.2,
K05D4.9, K06A4.8, K09E9.7, kin-29, kvs-5, lact-1, lim-7, lin-4, linc-104, lon-2, ltah-1.2, mec-8, mir-791, mksr-1, mksr-2, mls-2, mtrr-1, nhr-132, nhr-157, nhr-197, nhr-30, nhr-58, nlp-14, nlp-68, nmur-1,
nphp-1, nssp-16, nssp-2, nssp-56, ocr-2, osm-12, osm-9, pdf-1, pmk-2, pmp-4, pnc-1, pqm-1, pqn-73, pqn-74, ptr-5, R05G6.9, R07E5.17, rgef-1, shn-1, snt-7, sox-3, spe-29, spin-3, srab-4, srg-25,
srlf-10, srv-32, T02E9.5, T02G5.3, T05C7.4, T05E11.7, T08B2.11, T10H9.1, T14B1.1, T19C4.1, T22D1.5, tag-4, tax-6, tba-9, tbb-4, tctn-1, tkr-1, tmem-107, tmem-231, tofu-2, tpan-1, trpa-2, ttr-19, ttx-7, ulp-5,
unc-96, W04A4.6, W09G12.10, Y37F4.2, Y38E10A.9, Y42H9AR.2, Y48C3A.5, Y54F10AM.8, Y55D5A.1, Y56A3A.30, Y57G11C.5, Y58A7A.4, Y58A7A.5, Y82E9BL.18, zchc-1A, ZK673.1, ZK973.9, zyg-8
